Retinal degeneration
Rattus norvegicus, miEAA, MNDR mature

microRNAs (7):
- rno-miR-125a-3p
- rno-miR-155-5p
- rno-miR-207
- rno-miR-347
- rno-miR-351-5p
- rno-miR-449a-5p
- rno-miR-542-3p
